microRNA set: pyruvate dehydrogenase (NAD+) activity (GO:0034604)
Species: Homo sapiens
Database: miEAA, GO Annotations indirect mature

microRNAs (68):
hsa-let-7b-5p hsa-miR-106a-5p hsa-miR-106b-5p hsa-miR-10b-5p hsa-miR-1260b hsa-miR-128-3p hsa-miR-1295b-3p hsa-miR-150-5p hsa-miR-15a-5p hsa-miR-16-5p hsa-miR-17-5p hsa-miR-181b-5p hsa-miR-181d-5p hsa-miR-186-3p hsa-miR-190a-3p hsa-miR-193b-3p hsa-miR-20a-5p hsa-miR-20b-5p hsa-miR-216a-3p hsa-miR-26b-5p hsa-miR-27a-3p hsa-miR-27b-3p hsa-miR-29c-3p hsa-miR-302a-3p hsa-miR-302b-3p
hsa-miR-302c-3p hsa-miR-302d-3p hsa-miR-302e hsa-miR-320a-3p hsa-miR-3674 hsa-miR-3681-3p hsa-miR-372-3p hsa-miR-373-3p hsa-miR-410-3p hsa-miR-4482-3p hsa-miR-4731-5p hsa-miR-4732-5p hsa-miR-5089-5p hsa-miR-512-3p hsa-miR-513a-5p hsa-miR-5192 hsa-miR-519d-3p hsa-miR-520a-3p hsa-miR-520b-3p hsa-miR-520c-3p hsa-miR-520d-3p hsa-miR-520e-3p hsa-miR-520g-3p hsa-miR-520h hsa-miR-526b-3p
hsa-miR-556-5p hsa-miR-5589-5p hsa-miR-610 hsa-miR-615-3p hsa-miR-619-5p hsa-miR-627-3p hsa-miR-6506-5p hsa-miR-6731-5p hsa-miR-6747-3p hsa-miR-6752-3p hsa-miR-6778-3p hsa-miR-6832-5p hsa-miR-6844 hsa-miR-7159-3p hsa-miR-8085 hsa-miR-93-5p hsa-miR-98-5p hsa-miR-99a-5p
